hsa-miR-151-3p
Homo sapiens, Harmonizome dataset TargetScan Predicted Conserved microRNA Targets

Link: http://www.targetscan.org/cgi-bin/targetscan/vert_70/targetscan.cgi?mirg=hsa-miR-151-3p
Set type: microRNA
Association: target gene-microRNA associations predicted using conserved miRNA seed sequences
Measurement: association by computational motif search

Genes (114):
PANK2, MANEA, PITPNA, PFN2, CLK1, UPP2, SETBP1, RGS6, TRA2B, ANKRD44, CHL1, CLASP2, NIPAL2, ZNF785, CYP7B1, ZFPM2, CASD1, NEURL1B, ATP2A2, ENPP1, PURB, ILRUN, AKT3, DEUP1, FXR1,
SLC39A10, TMEM98, PPFIA1, NIPBL, ZMAT1, DLC1, VCF1, RBM5, ARHGAP23, HIF1A, TMX1, SIX1, NPL, PCBP2, RPRD2, ECT2L, CALD1, TWIST1, PTGER3, HK2, YTHDF3, ARFIP2, KLF12, TANC2, PLXNA4,
RYBP, CALCR, PTPRS, CALN1, FAM124A, RANBP17, ERLIN1, PTPMT1, CBLL1, PCLO, ST8SIA2, EIF2AK3, ZFAND5, PPP1R16B, EFNA3, CUL3, POU4F1, RPS6KA3, PSME3, ZNF704, CCDC3, MXD3, MORF4L2, CYLD, NPAS3,
LRRTM2, FBXW11, STRN3, CREBRF, ASXL2, IDE, EFNB2, NSD3, ZNF292, FBRSL1, SP3, ADAMTS15, DCAF12, MAF, ZBTB38, UBE2N, GLCCI1, NAV3, ZKSCAN1, CSNK1G1, CEP41, ZIC1, ELMO1, FOXP1, MYLK4,
ESRRG, NUFIP2, PAPOLG, PRKAA2, RPA1, HNRNPU, KSR2, POU2F1, INSR, NRP1, RC3H1, ZNF362, CUX1, VPS53
